Transcription factor: HOXD8 (homeobox D8)
Species: Homo sapiens
Database: TFLink, small- and large-scale evidence

Targets (2):
CDKN2A, HOXD9
